GOCC_POSTSYNAPTIC_GOLGI_APPARATUS
Homo sapiens, MSigDB 2026.2.Hs, GO cellular component

postsynaptic Golgi apparatus

Exact source: GO:0150051

Members (7):
- ZDHHC17 (zDHHC palmitoyltransferase 17)
- TPPP (tubulin polymerization promoting protein)
- FAM234B (family with sequence similarity 234 member B)
- TM9SF2 (transmembrane 9 superfamily member 2)
- MYO18A (myosin XVIIIA)
- GLG1 (golgi glycoprotein 1)
- LRP1 (LDL receptor related protein 1)
